Organism: Homo sapiens
Source: DisGeNET, all sources
Class: Disease or Syndrome

Score 0.3 or more (8):
CD79A, CD79B, IGHM, IGLL1, PIK3R1, TCF3, BLNK, LRRC8A

Disease: Agammaglobulinemia, non-Bruton type
UMLS: C1832241
